conotruncal ridge hyperplasia
Mus musculus, Mouse Genome Informatics, Mammalian Phenotype annotations of single-gene genotypes

increase in the number of normal cells in normal arrangement in the conotruncal ridge, typically resulting in increased size

Identifier: MP:0010588
Synonyms: aortico-pulmonary spiral ridge hyperplasia; bulbar ridge hyperplasia; conotruncal cushion hyperplasia; endocardial ridge hyperplasia; hyperplastic conotruncal ridge; outflow tract cushion hyperplasia
Parent terms: is a abnormal conotruncal ridge morphology

Genes whose perturbation gives this phenotype (3):
- Foxp1 (forkhead box P1): Foxp1<tm1Eem>/Foxp1<tm1Eem> PMID:15342473
- Hhex (hematopoietically expressed homeobox): Hhex<tm1Cwb>/Hhex<tm1Cwb> PMID:15459110
- Hspg2 (perlecan (heparan sulfate proteoglycan 2)): Hspg2<tm1Ref>/Hspg2<tm1Ref> PMID:12142349
